GO term: ethanol dehydrogenase (NAD+) activity
Species: Rattus norvegicus
Database: Gene Ontology annotations
Description: Catalysis of the reaction: ethanol + NAD+ = acetaldehyde + NADH + H+.
Identifier: GO:0120542
Parent terms: is a alcohol dehydrogenase (NAD+) activity
Aspect: molecular function
Evidence codes: ISO sequence orthology; ISS sequence or structural similarity

Genes annotated directly (2):
- Adh6 (alcohol dehydrogenase 6 (class V)): enables, ISS
- Adh1c (alcohol dehydrogenase 1C (class I), gamma polypeptide): enables, ISO
